# FAD binding

Organism: Candida dubliniensis CD36
Source: Gene Ontology annotations
Aspect: molecular function
Evidence codes: IEA electronic annotation

Binding to the oxidized form, FAD, of flavin-adenine dinucleotide, the coenzyme or the prosthetic group of various flavoprotein oxidoreductase enzymes.

Genes annotated directly: enables, IEA (13):
- ARH2 (NADPH-adrenodoxin reductase)
- BNA4 (kynurenine 3-monooxygenase)
- CD36_01120 (N,N-dimethylaniline monooxygenase)
- CD36_33480 (uncharacterized protein)
- CD36_33600 (uncharacterized protein)
- COQ6 (putative N,N-dimethylaniline monooxygenase)
- DAO1 (Dao1p)
- DAO2 (Dao2p)
- ERO1 (ER oxidoreductin)
- IFG3 (Ifg3p)
- POX1 (Pox1p)
- POX1-3 (acyl-CoA oxidase)
- PXP2 (Pxp2p)

Identifier: GO:0071949
Synonyms: oxidized flavin adenine dinucleotide binding; oxidized flavine-adenine dinucleotide binding
Parent terms: is a flavin adenine dinucleotide binding
